hsa-miR-4661-3p
Homo sapiens, Harmonizome dataset TargetScan Predicted Nonconserved microRNA Targets

Link: http://www.targetscan.org/cgi-bin/targetscan/vert_70/targetscan.cgi?mirg=hsa-miR-4661-3p
Set type: microRNA
Association: target gene-microRNA associations predicted using nonconserved miRNA seed sequences
Measurement: association by computational motif search

Genes (215):
MUC7, KIFBP, CPB2, ORC6, SLITRK3, GFM1, LAMTOR5, L3MBTL1, TFB1M, AARD, OR51D1, SLC7A13, CYSLTR2, CHST4, NAPG, HLA-DMB, TRMT10B, NUDCD2, IDO2, BMP8A, CYP11B2, COX6B1, SLC12A1, KTI12, CPLANE2,
TWNK, IVL, HOGA1, ALDH5A1, DDRGK1, ZNF606, IGSF8, LEP, NDUFS3, VPS13A, EMC1, NTAN1, INMT, POLR2J2, VXN, SLC25A23, ZSWIM7, INPP4A, DCAF11, SPTBN1, HPS4, TOR1AIP2, TTC9, MLANA, ACSL6,
KATNAL1, CNTD1, PDCD7, MTOR, FUT8, NEK1, IL13RA1, CSRP1, CXCR5, PDE4B, CTSZ, SLC25A30, ATXN7L1, RBM7, LOC100130451, CD34, PTPRS, ABCA10, FMOD, SLC6A14, ITGA7, DMBX1, ZP4, EFCAB5, BABAM2,
TMEM254, LUZP1, FANCD2, PDSS2, PITX2, SLC29A4, GEMIN5, CEP57, PCNX4, CAMK2B, SYNPO, PCDHB7, NR2C2, NFX1, KRT28, TIAM2, DPYS, TES, NLRC3, DAZ3, DAZ2, NOX1, PTPMT1, DAZ1, DAZ4,
SEC24C, RELT, FOXRED1, ZNF445, AXL, VOPP1, TMEM123, DNAJB12, RGS16, SHANK2, ZNF75A, MARS2, SEL1L, MGA, TMEM144, PIGN, CAPN13, CLTRN, BCAS2, C3orf70, STARD4, STARD13, TENT5A, TATDN2, SIX2,
SLC66A2, CD59, SNAP23, AK3, FBXO33, HDGFL3, PTPRF, PRDM1, MMS22L, NIPSNAP3A, OGG1, CPXCR1, LILRA1, ELOA, SRRM1, TNFSF9, MED28, FCRL4, GID4, SLCO2B1, CYP4F22, HERC6, EDN3, INSC, LOC100506422,
BDH1, EMCN, RILPL1, GALNT13, KIAA1210, GK, RASSF10, TTLL2, SBF2, GPR68, HSP90B1, MLEC, CCDC34, LCN10, ZNF324B, METTL1, NDUFA9, ITK, KRT9, ARFGEF2, KDM4C, PIGX, PDE11A, ZDHHC9, BLOC1S6,
ZFAND1, LONP2, PIK3R5, MYF6, MBNL1, CMKLR2, SPAG6, TLCD3A, ID4, FAM20A, DPY19L1, CSGALNACT2, CREBRF, NUP98, ABCC1, PAQR8, TPBG, BCAS4, MBD1, FAM124A, PRRG4, SH2D6, ARMCX2, ZDHHC4, SPRING1,
HAVCR2, TMEM26, TDP2, CPS1, NSUN2, LCE2A, TATDN3, GRIA3, FNDC5, TADA2B, SLC7A8, SPATA8, TM6SF2, HSPA12A, DIRAS1
